Organism: Homo sapiens
Source: Harmonizome dataset DISEASES Text-mining Gene-Disease Association Evidence Scores
Set type: disease
Association: gene-disease associations from automated text-mining of biomedical literature
Measurement: association by text-mining

Genes (1646):
DMD, SMN2, DAG1, SMN1, PMP22, DMPK, DYSF, LAMA2, MPZ, MTM1, MUSK, UTRN, EMD, RYR1, MSTN, CAPN3, GJB1, SGCA, MBNL1, GNE, CNBP, PABPN1, FKTN, PIK3C2A, FBXO32,
LMNA, FKRP, TTN, SCN4A, CAV3, NEB, MYOD1, SGCD, CLCN1, SGCG, NAIP, DNM2, MB, CACNA1S, GAA, MYOT, VCP, CELF1, CACNA1A, SELENON, GDAP1, MYOG, POMT1, ACHE, KCNA1,
TPM2, POMGNT1, ACTA1, MTMR2, CHRNA1, DUX4L6, GK, COL6A2, RAPSN, HARS1, MFN2, DNAH8, SGCB, TPM1, CHRNE, CRYAB, CD4, IGHMBP2, COL6A3, POMT2, IGF1, DUX4L8, DOK7, ANO5, MYH6,
CAMP, BCHE, COL6A1, CASQ1, SLCO1B1, EGR2, TPM3, SIX5, AMPD1, GARS1, MYF5, LAMP2, SSPN, PFKM, ATP2A1, CKM, TNNI2, MYH7, PYGM, PLEC, FIG4, AR, PRX, FRG1, TNNT3,
CRP, CASQ2, HSPB8, PYGB, PYGL, INS, AARS1, MYH3, NEFL, MGAT4C, TRIM32, MBNL2, APOC2, SBF2, ITGA7, POMC, CST7, YIPF1, TNF, HMGCR, DDX20, CHRND, CS, MYH2, POLG,
GOT1, ETFDH, GOT2, MTMR1, TAFAZZIN, SH3TC2, HSPB1, PAX7, CHRNB1, DMWD, TRIM72, LAMB2, MYOF, ISCU, TWNK, PKLR, CHRNA4, DES, COIL, GNRH1, LITAF, BIN1, TNNT2, TARS2, ELP1,
PNPLA2, CFL2, PKM, LRP4, TNNT1, PGAM2, LDB3, APPL1, CAVIN1, MYBPC1, MYF6, GEMIN6, CAPN2, AKT1, IL6, AGL, HNRNPA1, ALPP, TRIM63, ALPL, TGFB1, ALPG, TRPV4, ALB, HLA-DRB1,
HLA-B, TAC1, DTNB, MYH8, GEMIN5, MBNL3, FHL1, NCAM1, GEMIN7, SOD2, TRIM21, HTR3A, DUX4L9, CKMT2, MATR3, SBF1, COLQ, YARS1, RYR2, FST, FLNC, OMG, ACADVL, CD79A, SNTA1,
BPGM, SIL1, BAG3, FRG2, KCNA4, MEGF10, SCN8A, VCL, STRAP, SYNE1, CEBPD, TNFRSF1B, GPX1, QDPR, PGAM1, IL1B, GTF2H2, AQP4, GPX5, GLB1, NR0B1, GPX4, FOXO1, CD68, MTOR,
FGD4, CKMT1B, CAST, SLC25A4, CA3, CKMT1A, PRF1, AMPH, HLA-DQA1, ACTN2, INSR, SPTB, BICD2, CKB, SUN1, NMT1, DNAJB6, FOXO3, SCN3A, NR3C1, BSCL2, LMNB1, GEMIN4, BANF1, HSPG2,
EIF6, SNRNP70, SGCE, MTMR14, LIX1, TRPC1, SYNM, SULT2B1, STIM1, CTSB, PDLIM3, KCNJ2, PGK1, CPT2, PPIG, RO60, XK, HLA-A, ANKRD2, COQ2, GBE1, CHAT, TRIM24, MAP1B, CDC42,
CASP3, KEL, ACP3, TARS1, MYOZ1, CACNB4, SLMAP, F8, DYNC1H1, ACTG1, MYEF2, UBE2H, COX10, KIF1B, MFN1, SIK1, ANK1, NDRG1, CTSL, LARGE1, CRH, ECEL1, CTSS, GEMIN8, FOXP3,
LMNB2, SNTB1, MYH4, TCAP, KCNE3, GATM, LEMD3, IL2, ICAM1, PTH, KBTBD13, IL15, GHRL, TIA1, CAT, MYL1, GFPT1, TMPO, MAG, SHC2, PLS3, ACTB, DCN, SLC22A5, SNTB2,
PLEK, PRKN, FRG2B, CRAT, ZPR1, CHRNG, CTLA4, HSPA4, MEF2C, NPS, B3GALNT2, TNFSF13B, CYP3A4, CELF2, MGAM, DCTN1, CTRL, HNRNPC, VAC14, HACD1, MTMR3, CALM3, DCD, CALM2, MYH1,
FKBP14, SECISBP2, HLA-C, SERF1A, SERF1B, INF2, AIRE, TFAM, CALM1, FBXO40, SACS, SOX1, YARS2, MAPT, GMPPB, NGF, MGAT5, TARDBP, RAB4A, GYS1, ACE, NOTCH1, AHNAK, CYP2D6, CRPPA,
CAV1, NARS1, AGRN, PAX3, ORAI1, RING1, CMYA5, EIF4EBP1, LY86, SRP54, HNRNPDL, ELAVL2, EIF3F, SCO2, HSPB2, LARGE2, ETFB, FN1, SAMD4A, CHKB, LMOD3, SELENOS, MUC1, COMT, DGUOK,
CHKA, PLN, SOX10, CYP2D7, LEP, TRH, HSPB6, TRDN, TNNI3, ATXN3, B3GAT1, FBLL1, ELAVL3, CHODL, AFF2, RDH11, CTSD, DPM3, CCL2, SMUG1, MYOM1, PUS1, BGN, FKBP1A, RYR3,
ELAVL4, HMGA2, NT5C1A, VWF, CALD1, ATP2A2, RXYLT1, ABHD5, IL1A, BAX, OMD, FUS, ZFP64, PRR20C, PRR20E, CYP2C9, MYOM2, TUBBP5, TUBBP1, UBE2E2, APP, ANKRD1, UBE2S, NEK6, EGFLAM,
MBP, HDAC9, LHB, UBE2D4, GZMB, NPLOC4, PRR20A, SMNDC1, SRSF1, SST, LTBP4, HLA-DQA2, SLN, CNTF, KCNAB1, PPARGC1A, PIKFYVE, SNRPD1, PPIF, SYT1, GSN, CYBB, IFNA1, TTR, CALCA,
SNRPA, KCNJ12, ACVR2B, MRI1, CELF4, DUXA, MIR133B, HTT, CD5, APOE, USP19, PTPN22, DPAGT1, MTMR6, CD19, GAN, PLS1, PSMB8, GFAP, CCL21, VPS13A, HRAS, MNX1, LDHA, BNIP3,
TRIM33, CD34, TMEM11, CD3E, GJC3, TEKT3, BDNF, THAP1, TRA2B, SETX, TSKU, SQSTM1, FTH1, AGPAT2, UPF1, MMP9, PGR, CD59, IL4, AMPD3, MMP2, FGF2, CACNB2, MYL2, DRP2,
TP53, UCP3, BBOX1, PHKA1, TNNC2, CD55, PAMR1, FTL, KCNN3, KIF21A, ABRA, PIK3C3, CCDC78, EXOSC2, TMEM106C, DPYSL5, SLCO2B1, ACTC1, TK2, CXCR3, MYPN, AKAP12, HADHA, TAF11, TRPV2,
HEXA, COQ9, TRPC3, XIRP2, ST14, ANK2, IL2RA, FAM111B, ENO3, C16orf82, PRPS1, CTDP1, HBA2, ACO2, IFIH1, DNAJB1, TMEM254, PLAC9, DYDC2, DYDC1, SRL, UBE2E1, TPP2, MMD, GDAP1L1,
GCH1, COL13A1, PFDN4, OR1J2, MEF2A, GGT1, FEN1, C3, ACKR1, CD80, IARS1, BCS1L, GAD2, HSPD1, COG2, G6PD, DCTN4, LYZ, SURF1, ALG1, SIRT1, IL1RN, ENO2, AKIRIN1, WFIKKN2,
SULT2A1, ACADS, SPP1, EIF4G1, COMP, PARVB, UBE2E3, IGFBP3, CXCL10, F3, MEGF11, TNFRSF12A, KCNA2, RPS6, FRY, YIPF7, DHTKD1, HLA-DPB1, HPX, CXCR5, GSR, GJA1, IL17A, MX1, ARHGEF10,
LMO7, TEAD2, LAMP3, EEF1A2, CFL1, RNASEH2A, PPARG, CDC42BPA, FMR1, OTC, RPS6KB1, TXLNB, APOB, COL12A1, USP14, UBE2G2, LAMP1, IFNB1, PRL, TRMU, FBN2, PRRT2, CARM1, MLC1, SGCZ,
PPARA, COL4A1, DECR1, TYMP, AK1, HDAC6, FGF1, CNDP1, OBSCN, IL10, ERCC1, TRIM55, SUGP2, ZNF37A, CBS, CNEP1R1, FDX2, CXCL13, DDX19B, ELAVL1, DDIT4, JUN, DPM1, POMK, NPY,
ETFA, PCNA, TNC, BGLAP, B2M, SRSF9, TF, RAB35, NTF3, FERRY3, HDAC4, CLMN, NOS3, TLR4, CIDEC, TLR3, MYL3, IL1RAPL1, CDRT15, SRRM2, SRSF2, NGFR, PTPMT1, CTSC, CD163,
MYBPH, CD44, EXOSC3, HTRA2, CSN1S1, IRS1, VCAM1, GDNF, GPX3, COX4I1, LAMA4, DDX47, TNFRSF1A, MMP3, PDE5A, MFF, XG, HSPB3, LDHAL6A, UBA1, ATIC, MDH2, UCN, NPTX2, GNB4,
PRKCG, SLC1A3, IGFN1, SELENOW, NEURL2, AHNAK2, ADRA1D, MYBPC3, PTBP1, MSH3, ESR1, SPATA18, SH2D4B, MAP4, ITPR1, KTN1, C9orf72, TSPO, PHAX, DNAJC11, SDF4, PNMA2, VRK1, MDH1, B3GNT1,
GHRH, C9, SPTLC1, SIMC1, TRIM43, GARIN3, DDX46, COL6A6, PRTN3, OAT, NFKBIA, MPO, H6PD, GAPDH, FLNA, STAC3, POLG2, HK1, PNKD, CCN2, RRM2B, TNXB, CLEC4C, AVP, PEPD,
MID1IP1, CYP2C8, TMEM43, CCL19, LDHAL6B, TRPM4, UBE2T, ADRB2, SLC38A2, CFAP126, NRAP, ATG12, TNXA, AMELY, SYP, AGRP, SUCLA2, CENPB, UBE2A, NID1, ZKSCAN7, HTN3, ADAM12, MAP2, ERC1,
HTR1A, GSTA3, ASH1L, GSTA2, LY96, NT5E, GSTA4, F2, CDK5, CTDNEP1, TRIM17, CDC42BPG, HLA-DQB3, NOL6, ATG7, UBE2I, OTOF, MTMR12, ASPSCR1, IVL, CMAHP, HSPA8, GSTA1, KLF15, NAV1,
ZNF875, ICOSLG, SERPINA1, XIAP, CXCL9, CD276, GNB1, HMGB1, COL4A2, MYBPC2, GYG1, HRC, DCP1B, COX18, TPRKB, CD40LG, ATP1A2, GLUL, BTNL2, TSHR, ITPR3, CANX, DRD2, AMELX, LBR,
LOX, NFATC1, ANO10, DPP7, TLL2, PIK3R4, ZFX, RAP2B, COL6A5, NEDD4, ZSCAN12, HLA-DMA, NOL8, LSM4, ERC2, TOR1AIP1, BCAM, USPL1, GDF11, HNRNPR, SCO1, TNPO3, TRIM71, AGK, ZC4H2,
YAF2, TBC1D5, RIPK4, KDSR, NF1, CCL3, PVALB, CSRP3, OR2M3, AAAS, CD58, MSH2, B3GALNT1, ZNF274, HADH, HNRNPA2B1, PDSS2, MYOCD, DNTT, CD40, TFEB, MRPS16, KLHDC10, CIT, ZFY,
LAMA5, UBE2K, CD86, MMD2, CACNA1D, YY1, GPHN, MAPK14, BECN1, CADM4, MRPL49, TSPAN14, C4A, FOS, FXN, PTPN11, IGF2, NES, CHD4, CD69, GJC2, CNTN1, QARS, DEXI, HSPB7,
CTSA, LPIN1, CASP8, RAB3A, TGFBI, CCR3, CHCHD10, TDRD3, PLEKHG5, LRBA, FOXP2, HLA-DRB4, BCL2, PTPN3, CCL4, LCK, MUL1, HLA-DRB3, PLIN1, EIF2S1, F9, GZMH, PITX1, SMG1, SRY,
WDFY2, KCNQ3, IGFBP5, LPL, UBE2L3, NAP1L1, UCP1, MYRF, FSD2, ACYP1, HMGB2, ALG14, FGF21, LAX1, LDHB, SELENOK, MAP1LC3B, H3-7, PTPRD, STAT3, UBE2D2, CD83, CR1, HLA-E, ISG15,
HNRNPLL, TRPC6, H3-3B, H3-3A, RPL14, TMED2, MPIG6B, ANO2, M6PR, BAG6, AVL9, BCO1, THBD, GUSB, SELE, ZNF629, ZNF569, ZNF763, ZNF501, C1QBP, HADHB, SRF, GCG, ADGRL3, HSP90AA1,
PNPLA6, LSM6, PSMD4, AMFR, U2AF2, KCNJ10, PTEN, P2RX2, NKX6-2, MLIP, ZNF354B, S100A9, KLHL2, TYRO3, TLR9, ALDOA, ZNF44, UBXN6, SMARCA4, FSTL3, NFASC, UBE2N, SRC, RIPOR2, HGS,
PROM1, NDUFB8, GABARAPL1, TACR1, FBXO38, DDX5, GLRX5, BOD1, STAU1, PTPN12, LGALS1, CCR5, TG, BCL6B, MT-ATP8, SOD1, COL22A1, PRMT5, RBKS, KCNA6, SNRNP27, RNF10, SNRPD2, MORC3, SAR1A,
LAS1L, MAN1C1, ATXN2, TNFRSF11A, FICD, DRD3, EIF4E, CHRAC1, CSF2, SYT14, LIPE, BMP4, FASLG, B4GALNT2, CHST11, PPP6R2, SPARC, PLA2G6, EEA1, CTF1, RAB1B, SELENOO, ABT1, EID2B, JPH1,
MBD3L2, SMARCA2, CYP21A2, NBR1, GATA2, TMOD4, PSMA4, SOX6, GPR162, ITGAM, PGM5, FBN1, LTA, GMEB1, OPRM1, SLC12A6, XIRP1, KCNQ2, GAMT, VKORC1, SLC25A20, PER1, MAMSTR, KARS1, RNF5,
LAMA1, RBCK1, HCRT, SMAD2, CELSR3, NAA60, ADA, STAU2, SLC25A6, SMG8, ARF3, STAT1, NT5C, OR1E1, SGO2, PHB2, TOP1, NDUFA5, CALR, INSL6, SRPK3, SYT7, PRMT3, COL15A1, DICER1,
CNTN2, LDHC, CHST10, TRAF6, RSPH6A, TRAC, CYP2A13, SLC6A4, APOC1, MYL12A, EEF1A1, SMAD3, STAT4, SYT2, AKAP1, FBXW2, HLA-DRB5, SDK2, NAXE, MYH13, PMS1, FDFT1, SCN5A, ZYX, CACNA1B,
IL17B, ARHGDIB, NPPB, NPPA, TNNI1, ADRB1, PKP2, DSP, GATA4, JUP, MYOZ2, CXADR, TIMP1, REN, SARDH, RBM20, MMP1, TMEM70, ETV3, ADM, DSG2, NDUFA1, FIP1L1, JPH2, DTNA,
EDN1, PRKAG2, CA5B, AGT, MTERF1, ITGB1BP2, PLAT, AGTR1, NEXN, FABP3, CD36, DSC2, TXN, ITGA2B, CMA1, CYP11B2, ATP11A, VASP, KNG1, DARS2, DMGDH, IRF6, ACE2, CXCL8, CXCL12,
NEBL, ADCY2, THBS4, AMH, KLHL17, MYL12B, UBR5, ATP2C1, KCNJ8, SLC8A1, APEH, SCARB1, VEGFA, PDGFRA, HBD, PLG, SCARB2, LARS2, LARS1, KCNJ11, APOA1, TPTE, LPA, APOA2, HCN4,
SERPINF2, TIMP4, CD1C, HLA-DOB, SAE1, GLA, CAVIN4, EDNRA, PC, ILK, THY1, UBA2, SIX4, SERPINC1, GNAQ, ALDH2, F7, SERPINE1, SELP, MGAT5B, ALMS1, EXTL1, MYD88, PRRC2A, SIRPA,
ATP12A, ATP4A, CETP, TLR2, MN1, MYL11, GRB2, APOC3, NPPC, PCOLCE, FHOD3, DSC3, IFNA6, GSK3B, MYLK, F2R, TMSB4X, LIPC, NOS2, ABCC9, MMP13, FPGT, CUX2, TSFM, SPAG5,
ANXA5, RNASE3, THBS1, UBAP1, PNLIP, DOLK, NKX2-5, PON1, KCNE4, SPIC, KCNA5, GDF15, AHSG, KCNQ1, ACAD9, IFIT3, INA, ELANE, GJA5, IGLV2-8, AIFM1, FASTKD2, CRYM, IL18, CACTIN,
LDLR, PPBP, RNASE2, CST3, KCNE5, PIDD1, CYP2C19, CRIP3, TIMP2, PCBP2, PLA2G7, IGLV2-14, KLK1, ISM2, ADRA1B, PLCL1, PCSK9, MYDGF, PCLAF, HBA1, LATS2, DPM2, FASTKD3, PPP3CB, F5,
MTHFR, NCBP1, COX15, MME, EFS, HLA-DQB1, FHL2, KCNH2, PAPPA, ITGB3, PLA2G1B, GAP43, GRK2, CHML, IRF7, MMP14, CCR2, PF4, RETN, DNAJC19, TNFSF8, NR3C2, PTGS2, APLNR, OR5AC2,
MGP, ITGA2, PROS1, BCL2L1, HP, SCGB1D2, GOLPH3, PALLD, HPR, CDH2, ARIH2, OPN3, CD3D, CMAS, PDIA3, TFPI, DMBX1, MTTP, VDAC1, MLLT1, SMARCA5, UBL4A, NDUFS7, TIMP3, HFE,
LRRC10, OLR1, HLF, RGS18, HMOX1, TRPV1, CTNNA2, SHOC2, PTGS1, ANGEL1, FUT2, LIMS2, ELOVL7, CCL18, LCAT, ADAMTS1, APOA5, PLAU, P2RX1, MIR146A, MBTPS1, MPV17, ADO, ATP5PO, FKBP1C,
RNF135, FASTKD1, EMX2, RRM2, GJC1, HBB, FBXL4, WWP1, ABCA1, DDX60, NONO, LIMS3, COA5, PTPRB, MRPL43, EPO, ADAM28, PMM2, TNFRSF11B, RARS2, GP6, F12, MRC1, CD70, SHBG,
NDUFS4, COA6, COMMD4, DLD, SYT3, TNFSF9, SAA1, KIF6, LHFPL3, CHRM2, PER3, GPR50, PGF, SSNA1, USF1, KDR, TLR8, WNT5B, NDUFA8, CCL5, CCR1, HIF1A, ACYP2, NDUFAF1, DLL1,
SEBOX, NDUFAF4, PRMT1, GATAD1, MEGF6, SELL, ESR2, LILRP1, MCAM, BTD, KCNE2, PLOD3, LGALS2, MYLK4, BMP10, SPSB1, DCAF5, SULT4A1, PHB1, FRMPD1, ANXA6, POU2F3, ANGPT1, OBSL1, COL1A2,
KCNE1, TFB2M, ORC5, SOS1, NFKBIL1, SPAG1, PON2, CCL8, CLCN3, PABPC1, KCNN2, PHGDH, KCNIP2, LY6D, CYP1A2, MLX, KCNN1, CYGB, PFKFB3, EDA, HFM1, PTPRZ1, MIB1, HNRNPK, AMD1,
THUMPD1, GZMA, NDUFS2, NPR1, MAP7, AVPR2, HOXC11, PRSS21, CHD1L, PPT1, RAVER1, CTNS, NOX4, GUCY2C, SCAI, NFATC4, ALOX5AP, NCAN, NDUFV2, MLF1, UCP2, IL12RB1, OGDH, PLCE1, PTGES,
ZFAT, PRIMA1, OCM2, SLC39A2, SUCLG2, DYNLT1, IRF2BPL, P2RX3, NRG1, CYP2E1, CP, GRN, CDH5, ILF3, CD1D, WASH7P, PTGIR, KCNJ14, CREB1, DSE, PCP4, UTS2, STX17, IL5, WASHC1,
TBX20, PRAC1, SCN1B, KMT2A, WASH6P, CPB2, FANCB, OPA1, PTGDS, NDUFB10, PER2, AQP7, CSN3, GLS, TBX5, LEPR, CD63, EIF1AY, MRTFA, FGB, ACTN1, JDP2, ADORA1, SOAT1, ADRA2C,
ERBB4, PARP1, PSMA6, TBXAS1, PHACTR1, NDUFAF2, F10, BBS2, MPI, PTMS, SOX8, SSBP3, CYBA, SAMD11, COQ7, FARS2, RAC3, GFM1, GJA4, BLK, GNB3, IKBKG, ADH1A, COX5A, DPP4,
DAXX, RAC1, GZMM, ABCC6, OPA3, MYH7B, APOA4, KCNJ13, FGD1, HEY1, PSRC1, ERAS, GP1BA, C5AR1, SAA2, CELSR2, HDAC5, ADGRG2, RHD, LDLRAP1, IGLV5-48, CALR3, CCL13, PDGFC, RBFOX1,
MIR31, MYH11, KIF4A, CSPG4, MRS2, CHD3, SRP72, FAT1, TXNL4B, CREM, BTN2A1, DDIT3, ACOT7, TBXA2R, CEL, MAD2L2, GLE1, TNMD, TFDP3, ECE1, CD7

Gene list: muscle tissue disease
